Myristoylated alanine-rich C-kinase substrate (MARCKS)
Therapeutic Target Database, clinical trial target

Gene: MARCKS
Synonyms: Protein kinase C substrate, 80 kDa protein, light chain; PRKCSL; PKCSL; Myristoylated alaninerich Ckinase substrate; MACS; 80KL protein; 80K-L protein
Function: MARCKS is the most prominent cellular substrate for protein kinase C. This protein binds calmodulin, actin, and synapsin. MARCKS is a filamentous (F) actin cross-linking protein.

Drugs by highest clinical status
Phase 2: BIO-11006 (inhibitor); BIO-11006
